Organism: Xenopus tropicalis
Source: Xenbase phenotype annotations

Genes whose perturbation gives this phenotype (1):
- hif1a (hypoxia inducible factor 1 subunit alpha): morpholino injection PMID:35065905

Phenotype: decreased cell migration in mandibular crest
A decreased occurrence of cell migration in mandibular crest.
Identifier: XPO:0133385
